Disease: Charcot-Marie-Tooth disease recessive intermediate A
Species: Homo sapiens
Database: Alliance of Genome Resources disease annotations
Description: A Charcot-Marie-Tooth disease intermediate type that has material basis in homozygous mutation in the GDAP1 gene on chromosome 8q21.
Identifier: DOID:0110201
Synonyms: autosomal recessive intermediate Charcot-Marie-Tooth disease type A; Charcot-Marie-Tooth neuropathy, recessive intermediate A; CMTRIA; RI-CMTA
Parent terms: is a Charcot-Marie-Tooth disease intermediate type; is a autosomal recessive disease
Evidence codes: IAGP association of genotype and phenotype

Associated genes (1):
- GDAP1 (ganglioside induced differentiation associated protein 1): implicated, IAGP
